Organism: Homo sapiens
Source: miEAA, miRTarBase mature

microRNAs (22):
hsa-miR-27a-3p, hsa-miR-27b-3p, hsa-miR-3135b, hsa-miR-3652, hsa-miR-4293, hsa-miR-4423-5p, hsa-miR-4430, hsa-miR-4438, hsa-miR-454-5p, hsa-miR-4701-5p, hsa-miR-4781-3p, hsa-miR-500b-3p, hsa-miR-513a-5p, hsa-miR-552-3p, hsa-miR-5693, hsa-miR-6501-5p, hsa-miR-6807-5p, hsa-miR-6849-3p, hsa-miR-6883-3p, hsa-miR-7151-3p, hsa-miR-744-3p, hsa-miR-764

microRNA set: AP3B2
